# Rous Sarcoma

Organism: Homo sapiens
Source: DisGeNET, all sources
Class: Neoplastic Process; Experimental Model of Disease

Score 0.1 to 0.3 (1):
- SRC (SRC proto-oncogene, non-receptor tyrosine kinase)

Score below 0.1, mostly text-mined (59):
ACTB GLB1 CEACAM5 DMD EGF NPPA ABL1 ADM BRCA1 CAV1 CDKN2A CFTR COL1A2 CTAA1 F9 FOLR1 GH1 GPT GPX1 HRAS HTR1A INS KCNH2 KLK1 KNG1
LCK LDLR LNPEP MYC PNP PBX1 SERPINA1 SERPINB6 PIK3CA PIK3CB PIK3CD PIK3CG PRL RPS27A SFTPB SLC7A1 SPARC SRF TGFA TGFB1 TRE-TTC3-1 UBC HACD1 CEBPZ CAP1
SORBS1 TREH RASA3 BRD4 TNPO3 STEAP3 POTEF MICA H3P10

UMLS: C0086942
